Organism: Homo sapiens
Source: Harmonizome dataset CCLE Cell Line Gene CNV Profiles
Set type: cell line
Association: gene-cell line associations by copy number variation of gene across cell lines
Measurement: copy number variation by microarray

High copy number (207):
HMSD, LINC00305, LOC284294, ATP9B, LOC100505817, LOC400655, LOC400654, SERPINB2, SERPINB8, SERPINB10, LOC100505776, CBLN2, MIR5583-1, MIR5583-2, CDH7, MIR548AV, MIR924HG, MIR5011, CDH19, NETO1, DSEL, TMX3, RTTN, CD226, SOCS6,
SERPINB7, LOC643542, PMAIP1, DOK6, CCDC102B, CCBE1, SEC11C, RAX, GRP, CPLX4, LMAN1, RELCH, TNFRSF11A, ZCCHC2, RNF152, PIGN, CDH20, MC4R, BCL2, SERPINB11, SERPINB3, PHLPP1, KDSR, VPS4B, SERPINB4,
SERPINB12, SERPINB13, SERPINB5, POTED, SESTD1, THSD7B, LINC01106, LINC01193, LOC100129534, MORN1, GABRD, MIB2, FNDC10, KLHL17, PLEKHN1, RER1, PEX10, HES4, PERM1, ISG15, FAAP20, SKI, TMEM240, ATAD3A, TMEM52,
CALML6, SSU72, LOC100130417, CFAP74, NOC2L, SLC35E2B, MMP23B, NADK, PRKCZ, AURKAIP1, MXRA8, MRPL20, CCNL2, LOC148413, TMEM278, VWA1, ANKRD65, ATAD3C, ATAD3B, NF1P2, SAMD11, TAS1R3, CPTP, DVL1, PUSL1,
INTS11, ACAP3, RNF223, MMP23A, AGRN, SCNN1D, LOC647859, GTF2H2, C1orf159, LINC01342, MIR200B, MIR429, MIR200A, CXXC1, MBD1, CFAP53, MIR4320, SKA1, MYO5B, GNB1, TNFRSF18, TTLL10, B3GALT6, SDF4, TNFRSF4,
FAM41C, LINC01630, LINC00115, RPL17, MIR1539, SNORD58C, SNORD58A, SNORD58B, RPL17-C18orf32, C18orf32, ACAA2, SCARNA17, MAPK4, LIPG, MRO, ME2, ELAC1, ZBTB7C, NAIP, MEX3C, C1QTNF12, UBE2J2, DCC, LINC01128, MIR4743,
ATP5F1A, HDHD2, IER3IP1, SMAD2, FECH, NARS1, ONECUT2, ST8SIA3, BOD1L2, LINC-ROR, ARK2N, HAUS1, LOC100505549, SNORA37, MIR3591, MIR122, MBD2, STARD6, C18orf54, POLI, TXNL1, PIAS2, MIR4529, ELOA3DP, ELOA2,
ELOA3BP, ELOA3P, KATNAL2, LOC100505474, DYM, CCDC68, TCF4, RAB27B, ARK2C, ALPK2, MIR4744, DYNAP, ZNF532, LOXHD1, SYT4, SMAD7, OACYLP, MALT1, CTIF, WDR7, MIR4319, KC6, SETBP1, PSTPIP2, ST8SIA5,
SLC14A1, PIK3C3, RIT2, SIGLEC15, EPG5, SLC14A2, NEDD4L

Low copy number (1381):
LARS2-AS1, LARS2, COLGALT2, BMS1P20, LUC7L3, WFIKKN2, TOB1-AS1, TOB1, SDHC, CFAP126, MPZ, MAPRE1, BPIFB1, BPIFA1, BPIFA4P, BPIFA2, BPIFB2, BPIFB6, BPIFB3, COMMD7, SLC25A24, LINC01133, OR10J3, NIT1, KLHDC9,
B4GALT3, PFDN2, UFC1, ARHGAP30, USF1, NECTIN4, DEDD, USP21, PPOX, TSTD1, KCNJ10, PIGM, SLAMF7, ITLN1, LY9, FCER1G, ITLN2, TOMM40L, MIR5187, APOA2, ADAMTS4, NDUFS2, NR1I3, PCP4L1, DUSP23,
CFAP45, OR10J1, ATP1A2, PEX19, AIM2, DCAF8, SUMO1P3, PEA15, CRP, VSIG8, NHLH1, IFI16, CASQ1, CADM3-AS1, ACKR1, CADM3, NCSTN, MNDA, OR10J5, APCS, HCK, CCM2L, XKR7, C20orf203, BPIFA3,
NME2, NME1-NME2, NME1, SPAG9, MIR3188, JUND, LRRC25, MIR3189, GDF15, PGPEP1, LSM4, F11R, MPV17L2, ADAMTS9, SHCBP1L, RGS8, ODR4, TPR, PRG4, OCLM, IVNS1ABP, GS1-279B7.1, EDEM3, TSEN15, RNF2,
TRMT1L, C1orf21, PDRG1, TTLL9, SNTA1, CDK5RAP1, DHX9, VPREB1, GCNT1, HSD17B7, RGS4, FCRLA, MIR556, FCRLB, DUSP12, C1orf226, SPATA46, UHMK1, RGS5, MIR4654, ZNF648, RPL31P11, MIR650, PHB1, TM9SF4,
POFUT1, PLAGL2, TSPYL3, ASXL1, KIF3B, LOC149950, CD84, CALCOCO2, GIP, ATP5MC1, SNF8, UBE2Z, TAGLN2, FCRL6, IGSF9, IGSF8, KCNJ9, SLAMF6, COPA, PYHIN1, FCER1A, DNMT3B, ARPC5, SMG7, SMG7-AS1,
NCF2, APOBEC4, MBTD1, IQCN, LOC729966, SSBP4, ISYNA1, COMP, UBA52, REX1BD, TMEM59L, FKBP8, KXD1, CRLF1, ELL, ZNF385D, RAB3A, CEP112, RNASEL, LOC284648, PTGS2, PDC, ICAM2, PRR29, GH1,
SMARCD2, LOC729683, MAP3K3, LIMD2, STRADA, FTSJ3, PSMC5, TCAM1P, TACO1, DCAF7, ACE, KCNH6, C20orf144, NECAB3, E2F1, ACTL10, ST6GALNAC2, ST6GALNAC1, MIR636, JMJD6, METTL23, SRSF2, MRC2, RHBDF2, SNORD1A,
SNORD1B, SNORD1C, SNHG16, CSHL1, PHOSPHO1, FLJ40194, SLC25A19, NT5C, ARMC7, GGA3, MRPS7, LOC100287042, MIF4GD, SUMO2, NUP85, NUF2, CCDC190, SH2D1B, KCTD2, SLC16A5, LINC00272, OLFML2B, GLUL, ATP5PD, MRPL58,
TEDDM1, SUN5, BPIFB4, ATF6, IGF2BP1, GNGT2, ABI3, NGFR, PLEKHM1P1, ARHGAP27P1, MIR5047, DDX5, MIR3064, POLG2, PECAM1, GNA13, AMZ2P1, MILR1, LRRC37A3, TTLL6, UAP1, ABL2, FBF1, SLAMF9, SNHG28,
SLAMF8, SLAMF1, LAMC1, RGL1, LLGL2, MIR3678, TMEM94, TSEN54, CASKIN2, NPL, KLHL26, CRTC1, CERS1, GDF1, CBFA2T2, PDE4C, CEP95, ZNF280B, ZNF280A, RGSL1, RGS16, TRIM65, MRPL38, TRIM47, UTP20,
GAS2L3, CD79B, SCN4A, CCDC47, CYB561, MARCHF10, LOC400620, UBALD2, PRPSAP1, FOXJ1, RNF157-AS1, SPHK1, AANAT, GALR2, EVPL, ZACN, CDK3, LINC02875, NACA2, TBX4, TBX2, POM121L1P, GGTLC2, PRCD, CYGB,
SNRPD1, ESCO1, TBC1D3P2, EFCAB3, METTL2A, TLK2, JPT1, WNT3, RPRML, MIR5089, WNT9B, GOSR2, B4GALNT2, RGS9, LOC440040, VANGL2, INTS2, LAMC2, POTEM, RPE65, DEPDC1, MIR1262, SMIM5, RECQL5, ERLN,
H3-3B, UNC13D, ACOX1, TEN1, PRAME, LOC648691, SMURF2, AGAP6, PLA2G4A, HMCN1, ERN1, CDC42EP4, MXRA7, UBE2O, RNF157, TEN1-CDK3, PGA4, PGA3, MIR320C1, MIR1-2, MIR133A1, MED13, HSPA6, FCGR2A, ANKRD13C-DT,
CTH, SRSF11, ANKRD13C, ZRANB2-DT, AXIN2, NOL4L, LOC644669, GRB2, SAP30BP, UNK, MIR4738, WBP2, UPF1, TANC2, DDX42, MIB1, EXOC7, SRP68, LINC02210, ARF2P, GREB1L, QRICH2, MIR3671, MIR101-1, IL12RB2,
SERBP1, GADD45A, DIRAS3, INSL5, MIR3117, IL23R, CACNA1E, DYNLT5, BRINP3, MIR186, ZRANB2, PIN1P1, LRRC40, DDR2, IFI44, IFI44L, GALK1, SKINT1L, CSH2, ABHD3, MFSD11, TXNDC12, MIR761, RAB3B, STH,
GH2, ZNF652, GNG12, DNAI4, C1orf141, PBX1, SLC35D1, ZRANB2-AS1, LHX8, FCGR3A, HSPA7, FCGR2C, LINC00469, DNAJB4, GIPC2, ROCK1, ANKRD20A1, MYO15B, OR11H12, ITGB4, FUBP1, NEXN, ASB17, ACADM, PIGK,
CNTN6, NMNAT2, SNORD45A, SNORD45C, NBPF14, CD244, RNF11, MAPT-IT1, ADGRB3, AK4, MIER1, SGIP1, NOS1AP, KRT16P2, BTBD3, FCGR3B, BRIP1, ZZZ3, ADAM11, GJC1, USP33, LOC642426, ALG10, MSH4, RABGGTB,
SNORD45B, TTC39A, OSBPL9, GATA6, RNU5D-1, RNU5E-1, GNG5, RPF1, UOX, SPPL2C, DMRTA2, KANSL1-AS1, SYT10, LOC642236, ADGRL4, ERICH3, IGLL5, NEGR1, SLC5A9, ANO4, C1orf146, BTBD8, EPHX4, FLJ31662, CNN3,
ABCD3, ST6GALNAC5, CD48, H3-5, NRDC, MIR4423, ITGA2B, CSH1, ARHGAP29, MIR760, GCLM, SSX2IP, SAMD13, DNASE2B, MCOLN3, DNTTIP2, MAPT-AS1, PHC2, ZNF362, MIR3605, ZSCAN20, LRRC7, TRIM62, AK2, AZIN2,
HPCA, TMEM54, ADGRL2, ZNHIT6, ODF2L, CLCA1, PTGFR, FPGT, TTLL7, DBF4B, LRRIQ3, LOC100129046, HMGB4, SH3GLB1, MIGA1, LOC440704, LINC01364, LMO4, LINC01140, ZNF326, GEMIN8P4, F3, LRRC8C-DT, LRRC8B, LRRC8C,
CCDC43, MEIOC, HSP90B3P, NIBAN1, CDC7, GFI1, RWDD3, TLCD4, LOC729970, SDK2, FCGR2B, GBP1P1, RESF1, EPS15, LOC646626, BCL10, C1orf52, RPAP2, LOC339593, GRN, SLC25A39, RUNDC3A, FAM171A2, MCOLN2, S100PBP,
FNBP1L, FNDC5, RNF19B, CCN1, CLCA3P, PPIAL4E, CST13P, CST8, KCNG2, MGC27382, CSTL1, NXT1, CSMD2-AS1, CST4, CST9, CST3, SEL1L2, NDUFAF5, ESF1, GBP7, GTF2B, SLC5A8, FZD2, PTBP2, GPATCH8,
SNORD21, RPL5, SNORA66, YARS2, SYDE2, CTAGE1, GLMN, CTBS, NHSL3, YARS1, TINAGL1, DR1, LINC01226, NUDT4B, LOC100131564, HFM1, PEF1, TSLIG1, RBBP4, ZBTB8B, CLCA2, NKX2-2, PRKACB, NKX2-4, XRN2,
FAM229A, TSSK3, BSDC1, CST11, NAPB, GZF1, CD93, LINC00656, SELENOF, MAPT, PAX1, TMED5, CCDC18, SLC44A3, BARHL2, GBP5, GBP2, GBP1, RBMXL1, PKN2, ISM1-AS1, MGAT5B, MIR137, MIR2682, SLC35A3,
GBP6, FABP3, DIPK1A, PKP2, DNM1L, NR1H4, ETFBKMT, AMN1, MIR5698, BRDT, C1orf185, LPAR3, LINC01555, CST9L, SYNC, HCRTR1, SERINC2, PSMB5, CDH24, CEBPE, PSMB11, ZNF644, FAM167B, ZBTB8A, LINC00226,
THBD, SSTR4, DNAI3, HDAC1, MARCKSL1, BCL2L2, PPP1R3E, HOMEZ, PABPN1, BCL2L2-PABPN1, MIR208A, MYH7, KYAT3, MIR208B, SLC22A17, IL25, CMTM5, EFS, MYH6, DPYD-AS1, MIR3192, POLR3F, RBBP9, NGDN, SEC23B,
SMIM26, HS2ST1, MTF2, TASP1, RNPC3, DNAJC6, SLC7A8, VCAM1, DCDC2B, CCDC28B, EIF3I, IQCC, TMEM234, MTMR9LP, GBP4, ELAVL4, ACTG1P4, EVI5, ISM1, MIR4254, AMY2B, COL16A1, PLPPR4, ZCCHC17, SNRNP40,
NKAIN1, MIR137HG, SLC71A1, VAV3-AS1, TMEM39B, PTP4A2, MIR553, LRRC39, GPR88, LINC01349, PRMT6, LINC01432, ACIN1, LCK, KHDRBS1, KIZ, LINC00261, L3MBTL4, LOC284788, DZANK1, LINC00851, KAT14, ZNF133, PET117, LOC100270804,
LINC00652, SCP2D1, PDE4DIP, EXTL2, TXLNA, LRRC8D, SPOCD1, DPH5, SPATA6, ADGRB2, FGD4, LOC729987, OTOR, SNRPB2, DBT, RTCA, TRMT13, CHGB, LOC643406, PLPPR5, PROKR2, PCNA, PCNA-AS1, TMEM230, PTGER3,
KPNA6, DDAH1, BEND5, MECR, NAA20, FRRS1, AP1G2, ZFHX2, THTPA, JPH4, MGME1, OVOL2, TRMT6, CLCA4, DHRS2, GSTM5, GSTM3, EPS8L3, SCP2D1-AS1, SLC30A7, UBL4B, ALX3, TRABD2B, S1PR1, SWT1,
SNX7, POTEG, GPCPD1, PALMD, TSHB, TSPAN2, LINC01433, DNAJA1P5, ADRA1D, SLC23A2, PRNT, PRNP, PRND, TMEM200B, INSM1, SNORD17, SNX5, CDC14A, BMP2, C14orf119, CRNKL1, FOXA2, TAFA3, RHOC, MOV10,
PPM1J, CAPZA1, AKR7A2P1, SLC16A1, LOC643441, CRLS1, RIN2, SNORD103C, MCM8, SDC3, LRRN4, LOC100130264, SLC6A17, RBM15, MAB21L3, DHRS4-AS1, STRIP1, AHCYL1, FLRT3, CSF1, HENMT1, SHLD1, STMND1, LINC00658, NCOR1P1,
PUM1, LOC100129138, EEIG2, LOC100134868, SRSF4, BFSP1, DSTN, GPSM2, CORO6, TP53I13, GIT1, ABHD15, PTPRU, TGM6, ZNF343, SNORD119, SNRPB, MIR103B2, MIR103A2, PANK2, MIR1292, NOP56, SNORD86, SNORD57, SNORA51,
SNORD110, SNORD56, CPXM1, C20orf141, PCED1A, TMEM239, DDRGK1, SLC4A11, FASTKD5, UBOX5-AS1, UBOX5, AVP, OXT, MRPS26, GNRH2, SNORD99, SNORA61, SNHG12, SNORA16A, SNORA44, RAB42, RNU11, TAF12, TRNAU1AP, MIR4256,
OPRD1, DHRS4L1, SIKE1, NRAS, CSDE1, GNAT2, MIR197, MIR663A, MIR663AHG, SNORD103B, SNORD103A, ATP1A1, ATP1A1-AS1, KCNA3, KCNA2, PROK1, CYMP, LAMTOR5, BCL2L15, PTPN22, AP4B1-AS1, PHTF1, GFRA4, CTTNBP2NL, SLC22A15,
NHLH2, CTSG, GZMH, GZMB, PRPF38B, CMA1, CBLN3, PDYN, AK5, CELSR2, PSRC1, SARS1, MYBPHL, GPR61, SYPL2, CYB561D1, ATXN7L2, GNAI3, PSMA5, SCARNA2, TMEM167B, TAF13, FAHD2B, SASS6, NFATC4,
KCNA10, RIPK3, CDS2, AMPD2, SPATA42, TRIM48, RALGAPA2, EPB41, FAM182B, BANF2, RRBP1, NBPF15, PCSK2, TNNI3K, ANKRD13B, MIR320B1, LZTS3, ITPA, VPS16, XKR8, YTHDF2, GMEB1, ATP5IF1, RPA2, PPP1R8,
SCARNA1, THEMIS2, DNAJC8, STX12, EYA3, SPEF1, CENPB, WNT2B, ST7L, NRL, CPNE6, BCAS2, SYCP1, DENND2C, AMPD1, TRIM33, CD58, LOC440600, SLC16A4, CD2, DCLRE1B, AP4B1, RSBN1, MATN1-AS1, ADAM33,
HIPK1, MED18, VANGL1, SPAG17, TTF2, TRIM45, MIR942, FNDC7, KHNYN, SDR39U1, AMIGO1, FAM157A, SORT1, SESN2, CFAP276, SPTLC3, ELAPOR1, MAN1A2, NYNRIN, AGL, FERMT1, CDC25B, AP5S1, ADCY4, LTB4R,
CIDEB, LTB4R2, RNF24, SMOX, CCDC91, FPGT-TNNI3K, CIMAP3, FAM110A, TGM3, NSRP1, SLC6A4, BLMH, MIR423, MIR3184, ATRN, FKBP1A, FITM1, DCAF11, EMC9, PSME2, PSME1, IDH3B, DNAAF9, PCK2, NGF,
RAD21L1, EBF4, ATP1A4, ADISSP, CARMIL3, CEPT1, DRAM2, LRIF1, CD53, IFI6, SIRPD, DTD1, KCNC4, COL11A1, LOC653513, PFN1P2, WDR3, GDAP2, MAGI3, MATN1, GOSR1, SIGLEC1, CASQ2, NBPF9, FGR,
VTCN1, LOC100289473, STK35, SIRPA, KLRC2, LOC100129620, PHACTR4, GOLGA8S, NOP9, CHI3L2, TAS1R2, MIR4695, ALDH4A1, LCE1E, OLFM3, CRHR1, FAM182A, SDCBP2-AS1, FKBP1A-SDCBP2, SDCBP2, NSFL1C, SIRPB2, SMPDL3B, SIRPG, TMIGD1,
COL24A1, SNPH, RNF31, MYOM3, CHMP4A, NEDD8, NEDD8-MDP1, REC8, TM9SF1, IPO4, GMPR2, TSSK4, MDP1, TINF2, IRF9, PTAFR, TMEM74B, FAM76A, PSMF1, PTPRA, KIF16B, DENND2D, HSPA12B, LCE1D, OLFML3,
MIR378F, PNRC2, CPD, CD164L2, GPR3, IFNLR1, NBL1, SPEN-AS1, LEPROT, RABGGTA, TGM1, DHRS1, NIPAL3, SRRM1, GRHL3, KLHDC7A, IFFO2, TENT5C, SYTL1, LOC644961, TMEM222, BCAR3, EMC1, FAM43B, PLA2G2D,
RNF186, CAMK2N1, MUL1, LINC01141, PLA2G2E, OTUD3, PLA2G2C, PLA2G2F, UBXN10, VWA5B1, PTGFRN, MRTO4, LOC100506730, GALE, LYPLA2, HMGCL, CNR2, FUCA1, RPL21P28, RASSF2, IL22RA1, MIR632, C17orf75, MIR4741, TMC2,
RBBP8, WDR77, OVGP1, C1orf162, ATP5PB, RAP1A, INKA2-AS1, DDX20, LINC01160, SLC52A3, KANSL1, SNHG3, RCC1, CFAP61, NECAP2, C20orf202, ATP13A2, UBR4, UQCRHL, CROCCP3, SRSF10, HNRNPR, ZNF436-AS1, ZNF436, FCN3,
MAP3K6, SDHB, AHDC1, PADI6, WASF2, STXBP3, PADI4, EFCAB5, MICOS10, LOC284632, MICOS10-NBL1, TCF15, SRXN1, MIR4420, LEPR, HTR6, RCAN3AS, RCAN3, STPG1, RHOT1, ARGFXP2, WDTC1, HP1BP3, SH2D5, AKR7A2,
SLC66A1, CDA, ST6GALNAC3, KIF17, PINK1, PLA2G2A, SYT6, RPL11, ID3, AKR7A3, ELOA, ELOA-AS1, PITHD1, LRIG2, ZNF207, ASAP3, INKA2, SLC9A1, SZRD1, SRARP, CD101, HTR1D, ABCA4, DHRS4, CSNK2A1,
TEX46, SLC24A3, BCAS3, NEGR1-IT1, DDOST, LOC646471, MTFR1L, SELENON, PAQR7, AUNIP, RUNX3, TAOK1, E2F2, AKR7L, ZBTB17, WLS, ANGPT4, KCND3, LDC1P, SYF2, CPLANE2, ARHGEF19, RSRP1, EPHA2, NRSN2,
DDI2, SLC25A34, FBLIM1, PLEKHM2, LOC100272216, PADI2, ALG14, GTF2H2C, GTF2H2C_2, C1QA, EPHA8, ZBTB40, ACTL8, MIR4684, RCC2, PADI3, LDLRAP1, GSTM4, SCRT2, TRNP1, TENT5B, WNT4, AGMAT, MIR3917, STMN1,
LDLRAD2, SLC30A2, TRIM63, PLA2G5, LOC100506801, SPEN, NSF, CLIC4, TCEA3, PDIK1L, FAM110D, ZNF593, DEFB129, CNKSR1, CATSPER4, SH3BGRL3, DEFB128, CEP85, DEFB125, RAP1GAP, TRIB3, DEFB132, ZCCHC3, C20orf96, FBXO42,
RBCK1, SOX12, SSH2, TBC1D20, TMEM82, CLCC1, LRRC37A, ANGPTL7, MTOR-AS1, MTOR, DNAJC16, MIR3115, KDM1A, ARHGEF10L, C1QC, MIR4253, RHBDL3, TYMS, CLUL1, TYMSOS, PGBP, CETN1, EXTL1, ADCYAP1, KDF1,
LAPTM5, NCMAP, LRRC37B, SUZ12, SH3GL1P1, PAX7, LINC00339, ALPL, PAFAH2, EIF4G3, CDC42, ANKRD20A5P, TMCO4, LINC00470, CD52, UBXN11, DEFB126, CAPZB, CTRC, CASP9, EFHD2, MACO1, RSPO4, USP14, THOC1,
GUSBP3, MFAP2, GNG12-AS1, PADI1, MIR3156-2, UBIAD1, TMEM51-AS1, MAN1C1, MAD2L2, FBXO2, FBXO6, FBXO44, DISP3, SFN, NUDC, NAPG, PRAMEF16, YES1, PIGV, ZDHHC18, MIR1976, RPS6KA1, NDC80, VAPA, METTL4,
CXADRP3, HMGN2, CYP4F35P, PRAMEF17, CELA2B, CRYBG2

Gene set: GRANTA519
disease: lymphoma, B cell (Cell Line Ontology, CLO_0003561)
